cervix
Homo sapiens, Harmonizome dataset GeneRIF Biological Term Annotations

A constricted portion of an organ or part; especially: the narrow outer end of the uterus. (Experimental Factor Ontology, EFO_0000979)

Set type: biological term
Association: gene-biological term associations from literature-supported statements describing functions of genes
Measurement: association by literature curation

Genes (135):
IGFBP1, TERT, CRHBP, GNL3, APOBEC3H, IL10, CA9, NCF2, TMPRSS11B, TIMP2, TKTL1, KIT, HSPB2, VEGFA, TWIST2, MYC, ENG, TMC6, STS, ADAM9, APOBEC3B, LHX6, SDC1, SPINT1, CCND1,
CDH1, KRT17, FLT1, B4GALT2, CRH, BSG, TIMP1, MSI1, CDKN2A, BIRC5, B3GNT2, CCL7, PAX2, APOBEC3A, AR, PECAM1, TOP1, STK39, GCH1, PTP4A3, ANXA6, GPR87, FAP, TMC8, PTPRR,
CEACAM5, CXCL8, LRIG1, DICER1, CD44, VEGFC, HPGD, MDM2, SOX1, NBN, BCL2, KDR, NME1, STK11, NANOG, BCL2L1, LHCGR, ABCG2, WNT2, RASSF1, BCL2L11, SERPINB3, SYNE1, RLN1, RHOC,
PIK3CA, ENPP1, H2AX, TP53, MGMT, MKI67, BAX, CCR2, APEX1, GSTT1, ADA, RPSA, PDPN, CYP19A1, PRKDC, NCAM1, PTEN, DLG1, DUSP3, PRDX2, HSD17B1, CRHR2, DNM2, INHBB, F3,
ZNF582, IGF2BP3, HSPB1, EGFR, PHB1, DEFA5, DHFR, PRKN, MMP9, ADM, YY1, CXCL12, PGR, TP63, SLC2A1, TP73, TPM4, IL18, PCNA, MMP2, FANCF, HLA-G, PTGS2, SLC28A1, ERBB2,
CDKN1B, TNF, WIF1, SLC12A6, CHGA, IFNG, CDKN1A, CTNNB1, GSTM1, BIRC2
